double-strand break repair involved in meiotic recombination
Danio rerio, Gene Ontology annotations

The repair of double-strand breaks in DNA via homologous and nonhomologous mechanisms to reform a continuous DNA helix that contributes to reciprocal meiotic recombination.

Identifier: GO:1990918
Parent terms: is a double-strand break repair; is a meiotic cell cycle process; part of reciprocal meiotic recombination
Aspect: biological process
Evidence codes: ISS sequence or structural similarity

Genes annotated directly (2):
- firrm (fignl1 interacting regulator of recombination and mitosis): involved in, ISS
- prdm9 (PR domain containing 9): involved in, ISS
